PD216787
Homo sapiens, Probes & Drugs

Targets (7):
- GRIN1 (glutamate ionotropic receptor NMDA type subunit 1): biochemical pActivity 5.11
- GRIN2A (glutamate ionotropic receptor NMDA type subunit 2A): biochemical pActivity 5.11
- GRIN2B (glutamate ionotropic receptor NMDA type subunit 2B): biochemical pActivity 5.11
- GRIN2C (glutamate ionotropic receptor NMDA type subunit 2C): biochemical pActivity 5.11
- GRIN2D (glutamate ionotropic receptor NMDA type subunit 2D): biochemical pActivity 5.11
- GRIN3A (glutamate ionotropic receptor NMDA type subunit 3A): biochemical pActivity 5.11
- GRIN3B (glutamate ionotropic receptor NMDA type subunit 3B): biochemical pActivity 5.11
